microRNA set: AGUGCUU
Species: Mus musculus
Database: miEAA, miRBase Seed family mature

microRNAs (1):
- mmu-miR-302c-3p
